Organism: Escherichia coli K-12
Source: Gene Ontology annotations
Aspect: molecular function
Evidence codes: IBA biological aspect of ancestor; IDA direct assay; IEA electronic annotation

Genes annotated directly (1):
- ribA: enables, IDA PMID:8320220; IEA; IBA

GO term: GTP cyclohydrolase II activity
Catalysis of the reaction: GTP + 4 H2O = 2,5-diamino-6-hydroxy-4-(5-phosphoribosylamino)-pyrimidine + formate + 3 H+ + 2 phosphate.
Identifier: GO:0003935
Parent terms: is a GTP cyclohydrolase activity
